succinate dehydrogenase (quinone) activity
Saccharomyces cerevisiae S288C, Gene Ontology annotations

Catalysis of the reaction: a quinone + succinate = a quinol + fumarate.

Identifier: GO:0008177
Parent terms: is a succinate dehydrogenase activity; is a oxidoreductase activity, acting on the CH-CH group of donors, quinone or related compound as acceptor
Aspect: molecular function
Evidence codes: IDA direct assay; IEA electronic annotation; IGI genetic interaction; IMP mutant phenotype; ISS sequence or structural similarity; RCA reviewed computational analysis

Genes annotated directly (6):
- SHH4 (protein SHH4): contributes to, IGI with SDH4 PMID:25328978
- SDH9 (succinate dehydrogenase SDH9): contributes to, RCA (part of aerobic respiration; occurs in mitochondrial inner membrane; has input ubiquinones; has input succinate(2-); has output ubiquinol) | enables, IGI with SDH1 PMID:16232921; IMP PMID:16232921; IGI with SDH1 PMID:9730279; IEA; 2 more
- SDH3 (succinate dehydrogenase cytochrome b subunit SDH3): contributes to, IGI with SDH4 PMID:18028869; RCA (part of aerobic respiration; occurs in mitochondrial inner membrane; has input ubiquinones; has input succinate(2-); has output ubiquinol)
- SDH4 (succinate dehydrogenase membrane anchor subunit SDH4): contributes to, IGI with SDH3 PMID:18028869; RCA (part of aerobic respiration; occurs in mitochondrial inner membrane; has input ubiquinones; has input succinate(2-); has output ubiquinol)
- SDH1 (succinate dehydrogenase flavoprotein subunit SDH1): contributes to, RCA (part of aerobic respiration; occurs in mitochondrial inner membrane; has input ubiquinones; has input succinate(2-); has output ubiquinol) | enables, IDA PMID:13445213; IGI with SDH9 PMID:16232921; IGI with SDH2 PMID:16232921; IMP PMID:16232921; 4 more
- SDH2 (succinate dehydrogenase iron-sulfur protein subunit SDH2): contributes to, RCA (part of aerobic respiration; occurs in mitochondrial inner membrane; has input ubiquinones; has input succinate(2-); has output ubiquinol) | enables, IDA PMID:13445213; IGI with SDH1 PMID:16232921; IMP PMID:16232921; IEA

Complexes and other annotated entities (1):
- Mitochondrial respiratory chain complex II: enables, IDA PMID:9929002; RCA (part of aerobic electron transport chain; occurs in cytosol; has input succinate(2-); has input ubiquinone-6; has output fumarate(2-)); RCA (part of primary metabolic process; occurs in plasma membrane; has input ubiquinones; has input succinate(2-); has output ubiquinol); RCA (part of aerobic respiration; occurs in mitochondrial inner membrane; has input ubiquinones; has input succinate(2-); has output ubiquinol)
